Organism: Homo sapiens
Source: Human Phenotype Ontology gene annotations

Genes with this phenotype in their diseases (11):
- RNF168 (ring finger protein 168): RIDDLE syndrome (ORPHA:420741, occasional)
- F8 (coagulation factor VIII): Moderate hemophilia A (ORPHA:169805, very rare)
- SPARC (secreted protein acidic and cysteine rich): osteogenesis imperfecta type 17 (OMIM:616507, 1/2)
- PET100 (PET100 cytochrome c oxidase chaperone): mitochondrial complex IV deficiency, nuclear type 12 (OMIM:619055, 1/1)
- BORCS8 (BLOC-1 related complex subunit 8): neurodegeneration, infantile-onset, with optic atrophy and brain abnormalities (OMIM:620987, 5/5)
- LMBRD1 (LMBR1 domain containing 1): Methylmalonic acidemia with homocystinuria type cblF (ORPHA:79284, occasional)
- ADA2 (adenosine deaminase 2): Sneddon syndrome (ORPHA:820, very rare)
- NFIA (nuclear factor I A): 1p31p32 microdeletion syndrome (ORPHA:401986, frequent)
- CNTNAP2 (contactin associated protein 2): cortical dysplasia-focal epilepsy syndrome (OMIM:610042, 9/38)
- MARS2 (methionyl-tRNA synthetase 2, mitochondrial): combined oxidative phosphorylation defect type 25 (OMIM:616430, 1/2)
- FRYL (FRY like transcription coactivator): Pan-Chung-Bellen syndrome (OMIM:621049, 1/14)

Further genes annotated to more specific terms (1):
AMOTL1

Phenotype: Intraventricular hemorrhage
Bleeding into the ventricles of the brain.
Identifier: HP:0030746
Synonyms: Intraventricular haemorrhage
Parent terms: is a Intracranial hemorrhage
Child terms with annotated genes: Preterm intraventricular hemorrhage (1)
